Organism: Homo sapiens
Source: Enrichr library DSigDB
Set type: genes related to a drug: targets, kinase assay hits, perturbation signatures and literature links
Resource: http://tanlab.ucdenver.edu/DSigDB/DSigDBv1.0/

Genes (42):
ABL1, AHR, ARNT, CCL2, CCND1, CCND2, CCND3, CCNE1, CDK2, CDK4, CDK6, CDKN1A, CDKN1B, CXCL10, CXCL8, CYP1A1, E2F1, EGFR, GFER, ICAM1, IFNG, IL6, ITGB2, KDM4A, MAPK1,
MAPK3, NOX1, POLI, POLK, PRMT1, PSIP1, PTGS2, RB1, RELA, RIN1, SMAD2, SMAD3, SOD2, TGFA, TGFB1, TNF, VCAM1

Gene set: Acteoside CTD 00002463
